# visceral pericardium

Organism: Mus musculus
Source: Alliance of Genome Resources curated wild-type expression
Aspect: anatomical structure

Genes expressed here (137):
- Adamts2 (ADAM metallopeptidase with thrombospondin type 1 motif 2): (TS22, RNA in situ) PMID:31624071
- Adgre1 (adhesion G protein-coupled receptor E1): (TS24, immunohistochemistry) PMID:31112709; (TS22, immunohistochemistry) PMID:31112709; 2 more
- Adm (adrenomedullin): (TS21, immunohistochemistry) PMID:24123312; (TS28, immunohistochemistry) PMID:24123312
- Alcam (activated leukocyte cell adhesion molecule): (TS22, RNA in situ) PMID:31624071
- Aldh1a1 (aldehyde dehydrogenase family 1, subfamily A1): (TS22, RNA in situ) PMID:11744377; (TS24, RNA in situ) PMID:11744377; 1 more
- Aldh1a2 (aldehyde dehydrogenase family 1, subfamily A2): (TS16, immunohistochemistry) PMID:21409183; (TS17, immunohistochemistry) PMID:33822475; 6 more
- Arid3b (AT-rich interaction domain 3B): (TS20, RNA in situ) PMID:25336743
- Bmp4 (bone morphogenetic protein 4): (TS21, RNA in situ) PMID:25300579; (TS22, RNA in situ) PMID:31624071
- Capn6 (calpain 6): (TS22, RNA in situ) PMID:31624071
- Ccbe1 (collagen and calcium binding EGF domains 1): (TS20, knock-in reporter) PMID:30204931; (TS19, knock-in reporter) PMID:30204931; 2 more
- Cdh1 (cadherin 1): (TS18, immunohistochemistry) PMID:18265012
- Cdkn1b (cyclin dependent kinase inhibitor 1B): (TS22, immunohistochemistry) PMID:27580238; (TS21, immunohistochemistry) PMID:27580238; 1 more
- Cdkn1c (cyclin dependent kinase inhibitor 1C): (TS22, RNA in situ) PMID:31624071
- Chd4 (chromodomain helicase DNA binding protein 4): (TS15, immunohistochemistry) PMID:27166947
- Col13a1 (collagen, type XIII, alpha 1): (TS20, RNA in situ) PMID:18481090
- Col14a1 (collagen, type XIV, alpha 1): (TS22, RNA in situ) PMID:31624071
- Col15a1 (collagen, type XV, alpha 1): (TS21, immunohistochemistry) PMID:11827796
- Col1a1 (collagen, type I, alpha 1): (TS22, RNA in situ) PMID:31624071
- Col1a2 (collagen, type I, alpha 2): (TS24, RNA in situ) PMID:31624071; (TS22, RNA in situ) PMID:31624071
- Col2a1 (collagen, type II, alpha 1): (TS20, RNA in situ) PMID:1879363; (TS19, immunohistochemistry) PMID:12883905; 2 more
- Col3a1 (collagen, type III, alpha 1): (TS22, RNA in situ) PMID:31624071; (TS24, RNA in situ) PMID:31624071
- Col6a1 (collagen, type VI, alpha 1): (TS19, RNA in situ) PMID:9520112; (TS24, RNA in situ) PMID:9520112; 1 more
- Col6a2 (collagen, type VI, alpha 2): (TS19, RNA in situ) PMID:9520112; (TS24, RNA in situ) PMID:9520112
- Col6a3 (collagen, type VI, alpha 3): (TS24, RNA in situ) PMID:9520112; (TS19, RNA in situ) PMID:9520112
- Coro1b (coronin, actin binding protein 1B): (TS21, immunohistochemistry) PMID:23562652; (TS17, immunohistochemistry) PMID:23562652; 2 more
- Crabp1 (cellular retinoic acid binding protein I): (TS25, immunohistochemistry) PMID:21409183; (TS22, immunohistochemistry) PMID:21409183; 5 more
- Crabp2 (cellular retinoic acid binding protein II): (TS18, immunohistochemistry) PMID:21409183; (TS16, immunohistochemistry) PMID:21409183; 5 more
- Ctnnb1 (catenin beta 1): (TS21, immunohistochemistry) PMID:17989236
- Cyp26b1 (cytochrome P450, family 26, subfamily b, polypeptide 1): (TS20, RNA in situ) PMID:32001436
- Dchs1 (dachsous cadherin related 1): (TS21, knock-in reporter) PMID:40497950; (TS26, knock-in reporter) PMID:40497950; 1 more
- Dcn (decorin): (TS24, RNA in situ) PMID:31624071
- Dhh (desert hedgehog): (TS23, immunohistochemistry) PMID:32151560; (TS21, immunohistochemistry) PMID:32151560; 2 more
- Dhrs7 (dehydrogenase/reductase 7): (TS22, RNA in situ) PMID:31624071
- Dmd (dystrophin, muscular dystrophy): (TS22, knock-in reporter) PMID:9626497; (TS17, knock-in reporter) PMID:9626497
- Edn1 (endothelin 1): (TS17, RNA in situ) PMID:8575440; (TS19, RNA in situ) PMID:8575440; 3 more
- Eln (elastin): (TS22, RNA in situ) PMID:31624071
- Emilin1 (elastin microfibril interfacer 1): (TS22, RNA in situ) PMID:31624071
- Eng (endoglin): (TS20, immunohistochemistry) PMID:10892744; (TS20, immunohistochemistry) PMID:18577233
- Epor (erythropoietin receptor): (TS20, RNA in situ) PMID:10409505
- Erp44 (endoplasmic reticulum protein 44): (TS28, immunohistochemistry) PMID:25332179
- Fbln2 (fibulin 2): (TS22, RNA in situ) PMID:31624071
- Fbn1 (fibrillin 1): (TS17, RNA in situ) PMID:7744963
- Flna (filamin, alpha): (TS25, immunohistochemistry) PMID:20549728; (TS28, immunohistochemistry) PMID:20549728; 3 more
- Flt4 (FMS-like tyrosine kinase 4): (TS28, immunohistochemistry) PMID:19938109
- Fn1 (fibronectin 1): (TS17, RNA in situ) PMID:12663486; (TS19, immunohistochemistry) PMID:7539359; 4 more
- Fzd2 (frizzled class receptor 2): (TS22, RNA in situ) PMID:11303904
- Gja1 (gap junction protein, alpha 1): (TS20, immunohistochemistry) PMID:11934868; (TS21, immunohistochemistry) PMID:9285645
- Glis1 (GLIS family zinc finger 1): (TS28, immunohistochemistry) PMID:31112420
- Grn (granulin): (TS23, RNA in situ) PMID:12889069
- Gucy1a1 (guanylate cyclase 1, soluble, alpha 1): (TS22, RNA in situ) PMID:31624071
- H19 (H19, imprinted maternally expressed transcript): (TS24, RNA in situ) PMID:31678627; (TS17, RNA in situ) PMID:31678627; 2 more
- Hba-a1 (hemoglobin alpha, adult chain 1): (TS22, RNA in situ) PMID:31624071
- Hba-a2 (hemoglobin alpha, adult chain 2): (TS22, RNA in situ) PMID:31624071
- Hexim1 (hexamethylene bis-acetamide inducible 1): (TS21, immunohistochemistry) PMID:18079413
- Hspg2 (perlecan (heparan sulfate proteoglycan 2)): (TS27, immunohistochemistry) PMID:9337134; (TS17, immunohistochemistry) PMID:12142349
- Icam2 (intercellular adhesion molecule 2): (TS21, immunohistochemistry) PMID:10892744
- Igf2 (insulin-like growth factor 2): (TS20, RNA in situ) PMID:21138976
- Igfbp5 (insulin-like growth factor binding protein 5): (TS22, RNA in situ) PMID:31624071
- Isl1 (ISL1 transcription factor, LIM/homeodomain): (TS17, immunohistochemistry) PMID:22826212
- Itga4 (integrin alpha 4): (TS19, immunohistochemistry) PMID:7539357; (TS19, immunohistochemistry) PMID:7539359; 3 more
- Itgb2 (integrin beta 2): (TS23, immunohistochemistry) PMID:20069263; (TS17, immunohistochemistry) PMID:20069263
- Itgb5 (integrin beta 5): (TS21, RNA in situ) PMID:11936189
- Jag1 (jagged 1): (TS17, RNA in situ) PMID:10556292
- Kdr (kinase insert domain protein receptor): (TS21, immunohistochemistry) PMID:10892744
- Kit (Kit proto-oncogene receptor tyrosine kinase): (TS22, immunohistochemistry) PMID:26438843
- Krt18 (keratin 18): (TS25, immunohistochemistry) PMID:18079413
- Lhx9 (LIM homeobox protein 9): (TS20, immunohistochemistry) PMID:18577233; (TS17, immunohistochemistry) PMID:18577233; 1 more
- Lmna (lamin A): (TS21, immunohistochemistry) PMID:27798236
- Lox (lysyl oxidase): (TS22, RNA in situ) PMID:12524683
- Lrp2 (low density lipoprotein receptor-related protein 2): (TS20, immunohistochemistry) PMID:26822476
- Lyve1 (lymphatic vessel endothelial hyaluronan receptor 1): (TS24, immunohistochemistry) PMID:31112709; (TS22, immunohistochemistry) PMID:31112709; 3 more
- Mab21l2 (mab-21-like 2): (TS15, RNA in situ)
- Meis1 (Meis homeobox 1): (TS17, RNA in situ) PMID:39691060
- Meis2 (Meis homeobox 2): (TS17, RNA in situ) PMID:39691060
- Mest (mesoderm specific transcript): (TS19, RNA in situ) PMID:12242721; (TS20, RNA in situ) PMID:12242721
- Mfap4 (microfibrillar-associated protein 4): (TS22, RNA in situ) PMID:31624071
- Mir125b-1 (microRNA 125b-1): (TS28, RNA in situ) PMID:21643937
- Mir125b-2 (microRNA 125b-2): (TS28, RNA in situ) PMID:21643937
- Mir199a-1 (microRNA 199a-1): (TS28, RNA in situ) PMID:21643937
- Mir199a-2 (microRNA 199a-2): (TS28, RNA in situ) PMID:21643937
- Mir503hg (Mir503, Mir351, and Mir322 host gene): (TS15, RNA in situ) PMID:36929003; (TS17, RNA in situ) PMID:36929003; 1 more
- Mki67 (antigen identified by monoclonal antibody Ki 67): (TS15, immunohistochemistry) PMID:41601313
- Mmp17 (matrix metallopeptidase 17): (TS22, knock-in reporter) PMID:28926609; (TS26, knock-in reporter) PMID:28926609
- Msln (mesothelin): (TS22, immunohistochemistry) PMID:40362566; (TS28, immunohistochemistry) PMID:40362566; 6 more
- Myc (Myc proto-oncogene, bHLH transcription factor): (TS20, RNA in situ) PMID:30642836; (TS15, RNA in situ) PMID:30642836
- Mycn (Mycn proto-oncogene, bHLH transcription factor): (TS21, knock-in reporter) PMID:24397388
- Myh10 (myosin, heavy polypeptide 10, non-muscle): (TS19, immunohistochemistry) PMID:9842715
- Myh9 (myosin, heavy polypeptide 9, non-muscle): (TS19, immunohistochemistry) PMID:9842715
- Nbl1 (NBL1, DAN family BMP antagonist): (TS22, RNA in situ) PMID:31624071
- Nfatc1 (nuclear factor of activated T cells, cytoplasmic, calcineurin dependent 1): (TS22, immunohistochemistry) PMID:22687751
- Nkx2-5 (NK2 homeobox 5): (TS15, immunohistochemistry) PMID:22826212
- Notch1 (notch 1): (TS20, RNA in situ) PMID:12244553
- Npr3 (natriuretic peptide receptor 3): (TS17, knock-in reporter) PMID:27056912
- Or52e19b (olfactory receptor family 52 subfamily E member 19B): (TS15, immunohistochemistry) PMID:26116001
- Pdgfra (platelet derived growth factor receptor, alpha polypeptide): (TS22, RNA in situ) PMID:7502236
- Pdlim7 (PDZ and LIM domain 7): (TS21, immunohistochemistry) PMID:24278323
- Pdpn (podoplanin): (TS21, immunohistochemistry) PMID:31624071; (TS18, immunohistochemistry) PMID:18265012; 5 more
- Peg3 (paternally expressed 3): (TS20, RNA in situ) PMID:39704066; (TS22, RNA in situ) PMID:39704066
- Pitpnb (phosphatidylinositol transfer protein, beta): (TS25, immunohistochemistry) PMID:26301497
- Pitx2 (paired-like homeodomain transcription factor 2): (TS19, immunohistochemistry) PMID:25896281; (TS21, immunohistochemistry) PMID:25896281; 4 more
- Plvap (plasmalemma vesicle associated protein): (TS27, immunohistochemistry) PMID:37774966; (TS24, immunohistochemistry) PMID:37774966; 1 more
- Pmp22 (peripheral myelin protein 22): (TS22, RNA in situ) PMID:31624071
- Podxl (podocalyxin-like): (TS23, immunohistochemistry) PMID:31624071; (TS21, immunohistochemistry) PMID:31624071; 2 more
- Postn (periostin, osteoblast specific factor): (TS21, immunohistochemistry) PMID:18313657; (TS20, immunohistochemistry) PMID:18313657; 1 more
- Prnp (prion protein): (TS22, RNA in situ) PMID:31624071
- Prox1 (prospero homeobox 1): (TS28, immunohistochemistry) PMID:19938109
- Prss50 (serine protease 50): (TS24, immunohistochemistry) PMID:29842883; (TS27, immunohistochemistry) PMID:29842883; 1 more
- Rbp1 (retinol binding protein 1, cellular): (TS20, RNA in situ) PMID:1966045
- Reln (reelin): (TS22, RNA in situ) PMID:31624071
- Rnf20 (ring finger protein 20): (TS19, immunohistochemistry) PMID:38038666
- S100a10 (S100 calcium binding protein A10 (calpactin)): (TS22, RNA in situ) PMID:31624071
- S100a11 (S100 calcium binding protein A11): (TS22, RNA in situ) PMID:31624071
- S100a6 (S100 calcium binding protein A6 (calcyclin)): (TS22, RNA in situ) PMID:31624071
- Scrib (scribbled planar cell polarity): (TS19, immunohistochemistry) PMID:32511952
- Sct (secretin): (TS22, RNA in situ) PMID:15661652; (TS18, RNA in situ) PMID:15661652; 3 more
- Serping1 (serine (or cysteine) peptidase inhibitor, clade G, member 1): (TS22, RNA in situ) PMID:31624071
- Sfi1 (Sfi1 homolog, spindle assembly associated (yeast)): (TS23, RNA in situ) PMID:21267068
- Slit2 (slit guidance ligand 2): (TS22, RNA in situ) PMID:31624071
- Smad1 (SMAD family member 1): (TS21, immunohistochemistry) PMID:25300579
- Smad5 (SMAD family member 5): (TS21, immunohistochemistry) PMID:25300579
- Smad9 (SMAD family member 9): (TS21, immunohistochemistry) PMID:25300579
- Sox9 (SRY (sex determining region Y)-box 9): (TS21, RNA in situ) PMID:22546693
- Srsf3 (serine and arginine-rich splicing factor 3): (TS15, immunohistochemistry) PMID:41601313; (TS19, immunohistochemistry) PMID:41601313; 5 more
- Stab1 (stabilin 1): (TS22, RNA in situ) PMID:15907457
- Sulf1 (sulfatase 1): (TS22, RNA in situ) PMID:20503373
- Tbx18 (T-box18): (TS20, RNA in situ) PMID:11118889; (TS20, RNA in situ) PMID:23088431; 19 more
- Tcf21 (transcription factor 21): (TS22, knock-in reporter) PMID:22687751; (TS26, RNA in situ) PMID:9733105; 11 more
- Tgfb1 (transforming growth factor, beta 1): (TS23, RNA in situ) PMID:12815630; (TS21, RNA in situ) PMID:12815630; 1 more
- Tgfb2 (transforming growth factor, beta 2): (TS21, immunohistochemistry) PMID:11830573; (TS19, RNA in situ) PMID:12815630; 5 more
- Tgfb3 (transforming growth factor, beta 3): (TS20, RNA in situ) PMID:12815630; (TS19, RNA in situ) PMID:12815630; 1 more
- Thbs2 (thrombospondin 2): (TS24, RNA in situ) PMID:8400410
- Tnc (tenascin C): (TS19, knock-in reporter) PMID:12823230; (TS15, knock-in reporter) PMID:12823230
- Tnxb (tenascin XB): (TS19, RNA in situ) PMID:12823230; (TS20, RNA in situ) PMID:12823230; 1 more
- Trpv1 (transient receptor potential cation channel, subfamily V, member 1): (TS28, immunohistochemistry) PMID:16142452
- Upk1b (uroplakin 1B): (TS19, RNA in situ) PMID:31624071
- Upk3b (uroplakin 3B): (TS17, RNA in situ) PMID:25389758; (TS15, RNA in situ) PMID:25389758; 6 more
- Wt1 (WT1 transcription factor): (TS28, immunohistochemistry) PMID:37774966; (TS19, immunohistochemistry) PMID:31624071; 52 more

Further genes annotated to more specific terms (3):
Cxcl12, Muc16, Ackr4

Identifier: EMAPA:16589
Parent terms: is a visceral mesothelium; part of pericardium
Child terms with annotated genes: visceral serosal pericardium (5)
